# INO80 (INO80 complex ATPase subunit) (part 1 of 2)

Organism: Homo sapiens
Source: TFLink, small- and large-scale evidence

Targets (6681):
AAAS, AADAT, AAK1, AAMDC, AAMP, AAR2, AARS2, AARSD1, AATF, ABAT, ABCA2, ABCA3, ABCA4, ABCA5, ABCA8, ABCB4, ABCB7, ABCB9, ABCC1, ABCC10, ABCC12, ABCC3, ABCC8, ABCD3, ABCD4,
ABCF2, ABHD1, ABHD12, ABHD13, ABHD14A-ACY1, ABHD14B, ABHD15, ABHD16A, ABHD17B, ABHD3, ABHD4, ABHD5, ABI2, ABI3, ABITRAM, ABL1, ABLIM3, ABR, ABTB3, ACAA1, ACACA, ACADM, ACAT2, ACBD5, ACBD7,
ACCS, ACD, ACE, ACIN1, ACKR2, ACO2, ACOT11, ACOT2, ACOT7, ACOT8, ACOX1, ACOX2, ACOX3, ACOXL, ACP2, ACP5, ACSBG1, ACSF2, ACSL3, ACSL5, ACSL6, ACSM2B, ACTA2, ACTB, ACTG1,
ACTL6B, ACTMAP, ACTN1, ACTN4, ACTR1A, ACTR1B, ACTR2, ACTR3, ACTR3B, ACTR8, ACVR1, ACVR2A, ACVRL1, ACY1, ACYP1, ACYP2, ADAM15, ADAM23, ADAM28, ADAM9, ADAMTS10, ADAMTS15, ADAMTS16, ADAMTS17, ADAMTS8,
ADAMTS9, ADAMTSL4, ADAP1, ADAP2, ADAR, ADARB1, ADCK2, ADCY7, ADCYAP1R1, ADD3, ADGRA3, ADGRB1, ADGRB2, ADGRF3, ADGRG1, ADGRL2, ADGRL3, ADGRV1, ADH1C, ADH5, ADH6, ADH7, ADHFE1, ADI1, ADISSP,
ADK, ADM, ADNP, ADORA2A, ADPGK, ADPRHL1, ADPRS, ADRA1D, ADRA2B, ADRM1, ADSL, ADTRP, AFAP1, AFAP1L1, AFDN, AFF1, AFF3, AFG1L, AFG2A, AFTPH, AGA, AGAP2, AGBL2, AGBL3, AGBL5,
AGER, AGGF1, AGL, AGO2, AGO3, AGPAT1, AGPAT2, AGPAT3, AGPAT5, AGPS, AGRN, AGXT, AHCTF1, AHI1, AHNAK2, AHR, AHRR, AHSA1, AIDA, AIF1L, AIFM1, AIFM2, AIG1, AIM2, AIMP1,
AIMP2, AIP, AIRE, AJUBA, AK5, AK6, AK8, AKAP1, AKAP10, AKAP13, AKAP3, AKAP6, AKAP7, AKAP8, AKAP8L, AKAP9, AKIP1, AKIRIN2, AKNA, AKT1, AKT1S1, AKT2, AKT3, AKTIP, ALDH18A1,
ALDH1A2, ALDH3A2, ALDH3B1, ALDH7A1, ALDOB, ALG11, ALG12, ALG13, ALG2, ALG3, ALG5, ALG6, ALG8, ALG9, ALKBH1, ALKBH3, ALKBH5, ALKBH8, ALOX12, ALOXE3, ALPP, AMACR, AMBRA1, AMD1, AMFR,
AMIGO2, AMN1, AMPD3, AMZ2, ANAPC10, ANAPC13, ANAPC15, ANAPC2, ANAPC4, ANAPC5, ANAPC7, ANGEL2, ANGPTL4, ANGPTL7, ANGPTL8, ANK1, ANK2, ANKFY1, ANKMY2, ANKRD11, ANKRD12, ANKRD13B, ANKRD13C-DT, ANKRD13D, ANKRD17,
ANKRD23, ANKRD27, ANKRD28, ANKRD29, ANKRD30B, ANKRD34A, ANKRD36, ANKRD36B, ANKRD37, ANKRD39, ANKRD40, ANKRD42, ANKRD52, ANKRD53, ANKRD54, ANKRD6, ANKS1B, ANKS6, ANKUB1, ANO10, ANO2, ANO4, ANO5, ANO8, ANP32A,
ANP32B, ANTKMT, ANTXR2, ANTXRL, ANXA11, ANXA2, ANXA2R, ANXA4, ANXA6, AOAH, AOPEP, AP1B1, AP1G1, AP1M1, AP1S2, AP1S3, AP2A1, AP2A2, AP2B1, AP2M1, AP2S1, AP3D1, AP3M2, AP3S1, AP3S2,
AP4B1, AP4E1, AP4M1, AP4S1, AP5M1, AP5S1, AP5Z1, APAF1, APBA1, APBA2, APBA3, APBB2, APBB3, APC, APCS, APEH, APEX1, APEX2, APH1A, API5, APIP, APLF, APLP2, APOBEC3B, APOBEC3C,
APOBEC3D, APOBEC3F, APOBEC3G, APOC1, APOL2, APOLD1, APOO, APOOL, APPBP2, APPL1, AQP3, AQP5, AQR, ARAP1, ARCN1, AREL1, ARF3, ARF4, ARF6, ARFGAP2, ARFGEF1, ARFGEF2, ARFIP1, ARFRP1, ARGLU1,
ARHGAP1, ARHGAP15, ARHGAP18, ARHGAP22, ARHGAP23, ARHGAP25, ARHGAP26, ARHGAP27, ARHGAP32, ARHGAP33, ARHGAP35, ARHGAP39, ARHGAP4, ARHGAP42, ARHGAP44, ARHGAP5, ARHGAP9, ARHGDIA, ARHGDIG, ARHGEF1, ARHGEF10, ARHGEF11, ARHGEF2, ARHGEF3, ARHGEF37,
ARHGEF39, ARHGEF40, ARHGEF6, ARHGEF7, ARID1B, ARID2, ARID4A, ARID4B, ARID5A, ARID5B, ARIH1, ARL1, ARL14EP, ARL5B, ARL6IP1, ARL6IP4, ARL6IP5, ARMC12, ARMC2, ARMC5, ARMC9, ARMH1, ARMH4, ARNT, ARNT2,
ARPC1B, ARPC2, ARPC3, ARPC5L, ARPP19, ARRB1, ARRDC3, ARSA, ARSI, ART3, ART4, ART5, ARX, ASAP1, ASB1, ASB2, ASB3, ASB7, ASCC2, ASCC3, ASF1A, ASF1B, ASH1L, ASIC1, ASIC2,
ASPHD2, ASPM, ASPRV1, ASTE1, ASTN1, ASXL2, ATAD2B, ATAD3A, ATE1, ATF1, ATF2, ATF3, ATF4, ATF5, ATF6B, ATF7IP, ATF7IP2, ATG10, ATG12, ATG13, ATG2A, ATG2B, ATG3, ATG4A, ATG4B,
ATG9B, ATL1, ATL2, ATMIN, ATOH8, ATOSA, ATP10A, ATP11A, ATP11B, ATP13A1, ATP13A4, ATP1A1, ATP1B1, ATP23, ATP2A1, ATP2A2, ATP2C1, ATP5F1A, ATP5F1B, ATP5F1E, ATP5IF1, ATP5MC1, ATP5PD, ATP5PF, ATP5PO,
ATP6AP1, ATP6V0A1, ATP6V0A2, ATP6V0A4, ATP6V0C, ATP6V0E2, ATP6V1A, ATP6V1B2, ATP6V1G1, ATP6V1H, ATP7B, ATP8B2, ATP8B4, ATP9B, ATPAF1, ATPAF2, ATPSCKMT, ATRAID, ATRX, ATXN1, ATXN10, ATXN2, ATXN2L, ATXN3, ATXN7L1,
ATXN7L2, AUNIP, AURKA, AVIL, AXIN2, AXL, B2M, B3GALNT2, B3GALT4, B3GALT5, B3GALT6, B3GNT2, B3GNT4, B3GNT5, B4GALT2, B4GALT4, B4GALT6, B4GAT1, B9D2, BABAM1, BACH1, BACH2, BAG1, BAG4, BAG6,
BAHCC1, BAIAP3, BAK1, BANF1, BANP, BAP18, BARX2, BASP1, BAX, BAZ1B, BAZ2A, BAZ2B, BBC3, BBIP1, BBLN, BBOF1, BBS1, BBS10, BBS4, BBS9, BBX, BCAP29, BCAR3, BCAS3, BCAS4,
BCAT1, BCCIP, BCKDHA, BCKDK, BCL11A, BCL2, BCL2L1, BCL2L11, BCL2L12, BCL2L13, BCL2L14, BCL2L2, BCL3, BCL6B, BCL9, BCL9L, BCLAF1, BCOR, BCR, BDH1, BEND3, BEST4, BET1L, BFAR, BFSP1,
BGLAP, BHLHE40, BICD1, BICRA, BICRAL, BID, BIN3, BIRC3, BIRC5, BIVM, BKGD, BLM, BLOC1S1, BLOC1S2, BLOC1S6, BLTP2, BLVRB, BMERB1, BMI1, BMP7, BMPER, BMS1, BNC2, BNIP1, BNIP3,
BOLA1, BOP1, BORA, BORCS5, BPIFB1, BPNT2, BPTF, BRAP, BRCA1, BRD1, BRD2, BRD4, BRD8, BRF1, BRF2, BRICD5, BRIP1, BRIX1, BRME1, BRMS1, BROX, BRPF1, BRPF3, BRSK1, BRWD1,
BSCL2, BST2, BTBD10, BTBD2, BTBD9, BTD, BTF3, BTF3L4, BTG3, BTK, BTN3A1, BTNL2, BTRC, BUD13, BUD23, BZW2, C10orf53, C11orf68, C11orf96, C12orf43, C12orf60, C14orf119, C14orf180, C14orf93, C15orf61,
C16orf95, C17orf75, C18orf21, C18orf32, C18orf54, C19orf33, C19orf38, C19orf47, C19orf48P, C19orf84, C1D, C1orf105, C1orf122, C1orf174, C1orf21, C1orf53, C1orf54, C1orf56, C1orf74, C1QTNF1, C1QTNF12, C1QTNF9B, C1R, C1RL, C20orf141,
C21orf58, C22orf23, C2CD2, C2CD2L, C2CD3, C2CD4A, C2CD5, C2orf15, C2orf42, C2orf76, C2orf92, C3, C3orf38, C3orf49, C3orf52, C3orf62, C3orf85, C4orf36, C4orf46, C5orf15, C5orf24, C5orf34, C5orf52, C6, C6orf120,
C6orf136, C6orf58, C6orf62, C6orf89, C7orf25, C8B, C8orf44, C9orf43, C9orf72, C9orf85, CA1, CA10, CA12, CA3, CAB39L, CABIN1, CABLES1, CABP4, CACNA1C, CACNA1D, CACNA2D1, CACNA2D4, CACNB2, CACNB3, CACNG4,
CACNG6, CACNG7, CACNG8, CAD, CADM1, CADPS2, CAGE1, CALCOCO2, CALCR, CALD1, CALHM2, CALM1, CALM2, CALM3, CALR, CAMK1, CAMK2D, CAMK2N1, CAMKMT, CAMKV, CAMLG, CAMSAP1, CAMTA1, CAND1, CANT1,
CANX, CAP1, CAPG, CAPN1, CAPN10, CAPN13, CAPN2, CAPN7, CAPN8, CAPRIN1, CAPRIN2, CAPS, CAPS2, CAPZA1, CAPZB, CARD14, CARINH, CARM1, CARMIL2, CARS1, CARS2, CASC3, CASD1, CASKIN2, CASP2,
CASP3, CASP4, CASP7, CASP8, CASP9, CAST, CASTOR3P, CAT, CATSPER1, CATSPER4, CATSPERD, CATSPERG, CAV1, CAVIN3, CBFA2T2, CBFA2T3, CBFB, CBLL1, CBLN3, CBX3, CBX5, CBX7, CBY1, CC2D2A, CCAR1,
CCAR2, CCBE1, CCDC102B, CCDC12, CCDC121, CCDC124, CCDC136, CCDC137, CCDC14, CCDC142, CCDC148, CCDC157, CCDC158, CCDC163, CCDC166, CCDC174, CCDC194, CCDC28B, CCDC32, CCDC43, CCDC47, CCDC57, CCDC59, CCDC69, CCDC7,
CCDC70, CCDC71, CCDC71L, CCDC77, CCDC82, CCDC86, CCDC88A, CCDC88C, CCDC90B, CCDC93, CCDC97, CCDC9B, CCER2, CCHCR1, CCKBR, CCL24, CCL3L1, CCN1, CCNB1, CCND1, CCND3, CCNDBP1, CCNG2, CCNH, CCNJL,
CCNK, CCNL1, CCNL2, CCNT1, CCNT2, CCR5, CCSAP, CCSER1, CCSER2, CCT2, CCT3, CCT4, CCT5, CCT6A, CCT6B, CCT7, CD109, CD151, CD163L1, CD1C, CD1E, CD200R1L, CD209, CD226, CD24,
CD248, CD274, CD276, CD28, CD2BP2, CD33, CD37, CD3D, CD3G, CD44, CD46, CD53, CD59, CD63, CD68, CD72, CD86, CDC14A, CDC14B, CDC23, CDC25A, CDC25C, CDC27, CDC42BPA, CDC42EP3,
CDC42SE1, CDC42SE2, CDC45, CDC50A, CDC73, CDCA3, CDH1, CDH11, CDH18, CDH23, CDH8, CDHR2, CDHR3, CDIN1, CDIP1, CDK12, CDK13, CDK15, CDK17, CDK18, CDK19, CDK2AP1, CDK5, CDK5RAP1, CDK5RAP2,
CDK5RAP3, CDK6, CDK8, CDK9, CDKL1, CDKL3, CDKL4, CDKN1B, CDKN2AIP, CDKN2C, CDKN2D, CDR2, CDRT4, CDS2, CEACAM1, CEACAM21, CEACAM7, CEBPA, CEBPZOS, CELA3B, CELF1, CELF3, CELF4, CEMIP, CENPBD1P,
CENPH, CENPK, CENPM, CENPO, CENPT, CENPU, CENPV, CEP104, CEP135, CEP15, CEP170, CEP19, CEP192, CEP20, CEP295, CEP57, CEP70, CEP85, CEP85L, CEP89, CEP95, CEP97, CEPT1, CERK, CERS2,
CERS3, CES1, CES2, CETN2, CETN3, CETP, CFAP119, CFAP144, CFAP161, CFAP20, CFAP298, CFAP298-TCP10L, CFAP410, CFAP418, CFAP44, CFAP46, CFAP52, CFAP57, CFAP61, CFAP73, CFAP96, CFAP97D2, CFDP1, CFL1, CFL2,
CFLAR, CGB7, CGGBP1, CHADL, CHCHD4, CHCHD5, CHCHD7, CHD1, CHD1L, CHD2, CHD3, CHD6, CHD8, CHD9, CHDH, CHEK1, CHFR, CHGB, CHI3L2, CHIC2, CHKA, CHKB, CHKB-CPT1B, CHL1, CHM,
CHML, CHMP1A, CHMP3, CHMP4A, CHN1, CHODL, CHPF, CHRAC1, CHRM5, CHRNA1, CHRNB4, CHST10, CHST13, CHTOP, CHUK, CIAPIN1, CIART, CIBAR1, CIBAR2, CIDEB, CIITA, CILP, CIMAP2, CIMIP1, CIMIP2C,
CIMIP5, CINP, CIP2A, CIPC, CIRBP, CISD2, CISD3, CISH, CITED4, CIZ1, CKAP2, CKAP2L, CKAP4, CKB, CKLF, CKLF-CMTM1, CKS1B, CLASP2, CLASRP, CLCF1, CLCN2, CLCN6, CLDN12, CLDN14, CLDN2,
CLDN20, CLEC16A, CLEC20A, CLEC2D, CLEC2L, CLHC1, CLIC1, CLIP1, CLIP4, CLK1, CLK2, CLK3, CLK4, CLMN, CLMP, CLN3, CLN5, CLN6, CLNS1A, CLOCK, CLP1, CLPB, CLPTM1, CLPTM1L, CLPX,
CLSPN, CLSTN3, CLTC, CLTCL1, CLUH, CLUL1, CLVS1, CMBL, CMC1, CMC2, CMC4, CMIP, CMPK1, CMPK2, CMSS1, CMTM4, CMTM7, CMTM8, CMTR1, CNBD2, CNBP, CNDP2, CNGB1, CNIH1, CNIH3,
CNNM2, CNNM3, CNOT1, CNOT12, CNOT2, CNOT3, CNOT4, CNOT7, CNOT8, CNPPD1, CNPY2, CNPY4, CNR1, CNRIP1, CNTD1, CNTF, CNTN5, CNTN6, CNTNAP2, CNTNAP4, COA1, COA4, COA5, COA6, COA7,
COG1, COG2, COG4, COG7, COG8, COIL, COL11A1, COL12A1, COL14A1, COL16A1, COL18A1, COL19A1, COL1A1, COL1A2, COL21A1, COL2A1, COL4A1, COL5A1, COL7A1, COL9A2, COL9A3, COLGALT1, COLGALT2, COMMD1, COMMD10,
COMMD2, COMMD9, COMT, COP1, COPA, COPB2, COPG1, COPRS, COPS2, COPS3, COPS4, COPS5, COPS6, COPS7A, COPS8, COPS9, COPZ1, COPZ2, COQ2, COQ4, COQ5, COQ6, COQ8A, COQ8B, COQ9,
CORO1A, CORO1C, CORO2A, CORO7, CORO7-PAM16, COX14, COX15, COX19, COX20, COX4I1, COX5A, COX7C, COX8A, COXFA4, CPAMD8, CPEB4, CPED1, CPLX1, CPLX2, CPM, CPNE1, CPNE3, CPNE8, CPSF2, CPSF6,
CPSF7, CPT1A, CPT1B, CR2, CRACD, CRACDL, CRADD, CRAMP1, CRAT, CRCP, CREB3L2, CREB3L4, CREB5, CREBBP, CREBZF, CRELD1, CRELD2, CREM, CRHR1, CRIP1, CRIP2, CRIPAK, CRK, CRKL, CRLF3,
CRLS1, CROT, CRTAC1, CRTC3, CRY2, CRYBG1, CRYL1, CRYZ, CSDE1, CSF1, CSF2RA, CSF3R, CSGALNACT1, CSGALNACT2, CSNK1A1, CSNK1D, CSNK1E, CSNK1G3, CSNK2A1, CSNK2B, CSPP1, CSRP1, CST5, CSTB, CSTF1,
CSTF2T, CSTF3, CSTPP1, CT62, CTAGE1, CTBP1, CTC1, CTCF, CTDNEP1, CTDSP1, CTDSP2, CTDSPL2, CTH, CTHRC1, CTIF, CTNNA1, CTNNA2, CTNNAL1, CTNNB1, CTNNBL1, CTNND1, CTNS, CTPS2, CTR9, CTRL,
CTSA, CTSB, CTSE, CTSV, CTTN, CTTNBP2, CTXN2, CUEDC1, CUL1, CUL9, CUTC, CUX1, CWC15, CWC22, CWC27, CX3CR1, CXCL16, CXCL5, CXCR2, CXCR6, CXXC1, CXXC5, CYB561A3, CYB5B, CYB5D2,
CYB5R3, CYB5R5, CYBC1, CYC1, CYFIP1, CYLD, CYP11A1, CYP19A1, CYP1B1, CYP24A1, CYP39A1, CYP3A7, CYP4B1, CYP4F11, CYP4F8, CYP4X1, CYP51A1, CYREN, CYRIA, CYTH1, D2HGDH, DAAM1, DAB2IP, DACT1, DAG1,
DAGLA, DAGLB, DALRD3, DAOA, DAP3, DAPK1, DARS2, DAXX, DAZAP1, DAZAP2, DBF4, DBI, DBN1, DBP, DBT, DCAF10, DCAF11, DCAF12, DCAF17, DCAF4, DCAF6, DCAF8, DCAKD, DCBLD2, DCDC2C,
DCHS2, DCK, DCLRE1A, DCN, DCP1A, DCP1B, DCP2, DCPS, DCT, DCTD, DCTN1, DCTN2, DCTN3, DCTN4, DCUN1D1, DCUN1D2, DCUN1D5, DCXR, DDA1, DDAH1, DDB1, DDB2, DDC, DDHD1, DDHD2,
DDI2, DDIT4, DDOST, DDR1, DDX1, DDX10, DDX11, DDX17, DDX19A, DDX20, DDX21, DDX23, DDX24, DDX25, DDX27, DDX39A, DDX39B, DDX3X, DDX42, DDX46, DDX49, DDX5, DDX54, DDX56, DDX59,
DDX6, DDX60, DDX60L, DEAF1, DECR1, DEDD, DEFA5, DEFB116, DEFB121, DEFB136, DEGS1, DEK, DEMA1, DENND10, DENND11, DENND1B, DENND2B, DENND2D, DENND3, DENND4A, DENND4C, DENND5B, DENND6A, DEPDC1B, DEPDC4,
DEPTOR, DESI1, DET1, DEUP1, DFFB, DGAT2, DGCR6L, DGCR8, DGKA, DGKB, DGKD, DGKH, DGKQ, DGKZ, DGLUCY, DGUOK, DHCR24, DHFR2, DHRS11, DHRS12, DHRS13, DHRS7, DHX15, DHX29, DHX30,
DHX35, DHX38, DHX8, DIABLO, DICER1, DIDO1, DIP2A, DIPK1B, DIS3L, DISC1, DISP2, DKK1, DLAT, DLC1, DLD, DLEC1, DLG1, DLG2, DLG4, DLGAP2, DLGAP4, DLX4, DMAC2, DMAC2L, DMRT1,
DMRT2, DMRTA2, DMTF1, DMTN, DMXL1, DNAAF1, DNAAF19, DNAAF5, DNAH10, DNAH10OS, DNAH11, DNAH3, DNAH7, DNAH9, DNAJA2, DNAJB12, DNAJB4, DNAJB7, DNAJB9, DNAJC10, DNAJC11, DNAJC13, DNAJC16, DNAJC17, DNAJC18,
DNAJC19, DNAJC2, DNAJC21, DNAJC22, DNAJC25, DNAJC25-GNG10, DNAJC30, DNAJC4, DNAJC6, DNAJC7, DNAJC8, DNAL1, DNAL4, DNASE1L3, DNASE2, DNHD1, DNM1, DNM2, DNMT3A, DNPEP, DNPH1, DNTT, DNTTIP2, DOC2A, DOCK1,
DOCK10, DOCK2, DOCK6, DOCK7, DOCK8, DOHH, DOK1, DOK2, DOLPP1, DOP1A, DOP1B, DPAGT1, DPCD, DPEP1, DPEP2, DPF1, DPF2, DPF3, DPH7, DPM1, DPP4, DPP7, DPPA4, DPY19L3, DPY19L4,
DPYS, DQX1, DRAM1, DRAM2, DRAP1, DRC10, DRC4, DRC8, DRC9, DRD2, DRD5, DRG2, DSC2, DSCC1, DSE, DSG2, DSP, DTL, DTWD1, DTX3, DTYMK, DUOX1, DUOX2, DUS1L, DUS2,
DUS4L, DUSP10, DUSP12, DUSP22, DUSP4, DUSP6, DUT, DUX4, DVL2, DVL3, DYM, DYNC1H1, DYNC1LI1, DYNC2I2, DYNLT2, DYNLT3, DYNLT4, DYRK1A, DYRK2, DYRK4, DZIP1, DZIP1L, DZIP3, E2F3, E2F8,
E4F1, EAF1, EAPP, EARS2, EBF1, EBF4, EBI3, EBNA1BP2, EBPL, ECE2, ECEL1, ECH1, ECHDC2, ECSIT, EDC3, EDDM3B, EDEM3, EED, EEF1A1, EEF1AKMT1, EEF1AKMT2, EEF1AKMT3, EEF1AKMT4, EEF1AKMT4-ECE2, EEF1B2,
EEF1D, EEF1E1, EEF1E1-BLOC1S5, EEF1G, EEIG1, EFCAB10, EFCAB12, EFCAB5, EFCAB7, EFHB, EFHC1, EFNA1, EFNA4, EFNA5, EFTUD2, EGF, EGR1, EGR2, EHBP1, EHBP1L1, EHD1, EHD2, EHHADH, EHMT1, EHMT2,
EID2B, EIF1AD, EIF1B, EIF2AK1, EIF2AK3, EIF2AK4, EIF2B1, EIF2B3, EIF2B4, EIF2B5, EIF2D, EIF2S2, EIF3A, EIF3B, EIF3D, EIF3E, EIF3F, EIF3H, EIF3J, EIF3L, EIF3M, EIF4A1, EIF4A2, EIF4A3, EIF4B,
EIF4E, EIF4E2, EIF4E3, EIF4EBP3, EIF4ENIF1, EIF4G1, EIF4G2, EIF4G3, EIF4H, EIF5, EIF5A, EIF5A2, EIPR1, ELAC2, ELAPOR1, ELAPOR2, ELAVL1, ELAVL2, ELF1, ELF2, ELFN2, ELK1, ELK4, ELL, ELL3,
ELMO1, ELMOD1, ELOB, ELOVL1, ELP1, ELP4, ELP5, ELSPBP1, EMC1, EMC4, EMC6, EMC7, EMC8, EMCN, EME1, EME2, EMG1, EMILIN2, EMILIN3, EML1, EML2, EML3, EML5, EML6, EMP1,
EMSY, ENAH, ENDOV, ENGASE, ENKD1, ENKUR, ENO1, ENO3, ENOPH1, ENOSF1, ENPP2, ENPP3, ENSA, ENTPD3, ENTPD4, ENTPD6, ENTR1, ENY2, EOGT, EP300, EP400P1, EPAS1, EPB41, EPB41L1, EPB41L2,
EPB41L3, EPC1, EPC2, EPDR1, EPG5, EPHA1, EPHA3, EPHA4, EPHA5, EPHB1, EPHX2, EPHX3, EPM2AIP1, EPPIN, EPRS1, EPS8, EPS8L1, ERAL1, ERAP2, ERBB2, ERBB3, ERC1, ERC2, ERCC1, ERCC2,
ERCC4, ERCC6L2, ERG, ERGIC2, ERGIC3, ERH, ERI2, ERLEC1, ERLIN1, ERLIN2, ERMARD, ERMN, ERP44, ERRFI1, ESD, ESPL1, ESPN, ESPNL, ESR2, ESRRA, ESYT1, ETAA1, ETF1, ETFDH, ETS1,
ETS2, ETV1, ETV2, ETV3, ETV4, ETV5, EVA1C, EVI5L, EVL, EWSR1, EXD3, EXOC4, EXOC5, EXOC6, EXOSC1, EXOSC10, EXOSC2, EXOSC3, EXOSC5, EXOSC6, EXOSC7, EXOSC8, EXOSC9, EXPH5, EXTL1,
EXTL3, EYA2, EZR, F7, FAABTP, FAAH, FAAP100, FAAP20, FABP5, FABP7, FADS1, FADS2, FADS3, FAF2, FAH, FAHD1, FAIM, FAIM2, FAM107B, FAM110C, FAM111A, FAM117A, FAM120A, FAM120AOS, FAM131A,
FAM135B, FAM13A, FAM13C, FAM156A, FAM161A, FAM161B, FAM168A, FAM169BP, FAM177A1, FAM180A, FAM182B, FAM187A, FAM193A, FAM193B, FAM204A, FAM216A, FAM219B, FAM221B, FAM222A, FAM222B, FAM227A, FAM227B, FAM228A, FAM228B, FAM241B,
FAM24B, FAM3A, FAM3C, FAM43A, FAM47E, FAM53A, FAM53C, FAM76B, FAM78A, FAM81A, FAM86B1, FAM91A1, FANCE, FAR2, FARP2, FARSA, FAS, FASN, FASTK, FASTKD4, FASTKD5, FAT1, FAU, FAXDC2, FBF1,
FBL, FBLN1, FBLN2, FBLN7, FBN1, FBN2, FBN3, FBXL15, FBXL18, FBXL19, FBXL3, FBXL5, FBXL8, FBXO10, FBXO11, FBXO17, FBXO21, FBXO22, FBXO25, FBXO30, FBXO36, FBXO38, FBXO40, FBXO42, FBXO43,
FBXO44, FBXO48, FBXO9, FBXW11, FBXW2, FBXW7, FCHO1, FCHSD2, FCRL5, FCRLB, FDFT1, FDPS, FECH, FEM1A, FEM1B, FEN1, FER, FERRY3, FEZ1, FEZ2, FGD4, FGD6, FGF20, FGF6, FGFR1,
FGFR2, FGGY, FH, FHAD1, FHL1, FIBP, FIG4, FILIP1L, FIZ1, FKBP10, FKBP2, FKBP4, FKBP9, FKRP, FKTN, FLACC1, FLAD1, FLCN, FLI1, FLII, FLNA, FLOT1, FLRT2, FLT4, FLVCR1,
FLYWCH1, FMN1, FMN2, FMO1, FN1, FN3KRP, FNBP4, FNIP1, FOSB, FOSL2, FOXA1, FOXD1, FOXJ3, FOXK2, FOXM1, FOXN2, FOXN3, FOXO1, FOXO3, FOXP1, FOXRED1, FOXRED2, FPGS, FPGT, FPR1,
FPR2, FRAT1, FREM3, FREY1, FRG1, FRG2C, FRMD4A, FRMD4B, FRMD5, FRY, FRYL, FSAF1, FSCN2, FSIP1, FSIP2, FST, FTCD, FTH1, FTO, FTSJ1, FTSJ3, FUBP1, FUBP3, FURIN, FUT1,
FUZ, FXN, FXR2, FYN, FYTTD1, FZD1, FZD7, FZD8, FZR1, G2E3, G3BP1, G3BP2, G6PC3, GAA, GAB1, GAB2, GAB4, GABARAP, GABARAPL1, GABARAPL2, GABBR2, GABPA, GABPB1, GABPB2, GABRB3,
GAD1, GAD2, GADD45A, GADD45B, GADD45GIP1, GADL1, GAFA3, GAK, GAL3ST3, GALC, GALE, GALK1, GALK2, GALM, GALNS, GALNT10, GALNT11, GALNT12, GALNT16, GALNT3, GALNT7, GALR1, GALT, GANC, GAPDH,
GAR1, GAREM1, GAREM2, GARIN2, GARNL3, GARS1, GART, GAS2, GAS2L1, GAS7, GASK1A, GAST, GATA2, GATAD2A, GATC, GBA1, GBP1, GBP5, GCC2, GCN1, GDA, GDE1, GDI2, GDPD5, GDPGP1,
GEM, GEMIN5, GEMIN6, GET1, GET3, GET4, GFAP, GFI1B, GFOD1, GFPT2, GGA1, GGA3, GGCX, GGPS1, GGT7, GHITM, GHRHR, GHRL, GID4, GID8, GIMAP1, GIMAP1-GIMAP5, GIN1, GINS3, GIPC2,
GIPC3, GIPR, GIT2, GJA3, GKAP1, GLA, GLB1, GLB1L, GLB1L3, GLCE, GLDC, GLI1, GLIPR2, GLIS3, GLMN, GLOD4, GLRX, GLS, GLT1D1, GLT8D2, GLUD1, GLUL, GLYCTK, GLYR1, GM2A,
GMFG, GMNN, GMPR, GMPR2, GNA11, GNA12, GNA13, GNA15, GNAI2, GNAO1, GNAS, GNB2, GNB5, GNE, GNGT2, GNL1, GNL3L, GOLGA1, GOLGA2, GOLGA4, GOLGA8B, GOLGB1, GOLIM4, GOLM2, GON4L,
GON7, GORASP2, GOSR1, GOSR2, GOT1, GPANK1, GPAT3, GPAT4, GPATCH11, GPATCH2, GPATCH3, GPATCH4, GPATCH8, GPBP1, GPBP1L1, GPC2, GPC3, GPCPD1, GPM6A, GPN1, GPN3, GPNMB, GPR107, GPR108, GPR132,
GPR137, GPR137C, GPR148, GPR152, GPR160, GPR161, GPR162, GPR176, GPR180, GPR33, GPR68, GPR84, GPR87, GPR88, GPRC5A, GPRC5B, GPS1, GPSM1, GPX1, GPX5, GPX6, GRAMD1A, GRAMD1B, GRAMD1C, GRAMD4,
GRB10, GREM2, GRHL1, GRHPR, GRIA3, GRIA4, GRIK1, GRIK4, GRIN2A, GRIN2D, GRK2, GRK4, GRM4, GRM8, GRN, GRPEL1, GRWD1, GSAP, GSC2, GSDMB, GSDMC, GSDMD, GSDME, GSE1, GSK3B,
GSN, GSPT1, GSPT2, GSS, GSTA4, GSTCD, GSTM3, GSTO2, GSTP1, GSTZ1, GTF2E1, GTF2E2, GTF2F2, GTF2H3, GTF2H4, GTF2I, GTF2IRD2B, GTF3C5, GTF3C6, GTPBP1, GTPBP2, GTPBP3, GTPBP4, GTPBP8, GTSF1,
GUCD1, GUCY2C, GUF1, GUK1, GULP1, GUSB, GVQW3, GXYLT2, GYPA, H2AC11, H2AC12, H2AC21, H2AC25, H2AC6, H2AC7, H2AJ, H2AZ2, H2BC15, H2BC17, H2BC21, H2BC26, H2BC4, H3-3A, H3C1, H4C1,
HABP2, HABP4, HACD2, HACE1, HACL1, HACL2, HADH, HADHA, HADHB, HAGH, HAMP, HAO1, HAPLN1, HAPSTR1, HARBI1, HARS1, HARS2, HASPIN, HAUS4, HAVCR2, HBP1, HCFC1, HCFC2, HCLS1, HCST,
HDAC1, HDAC10, HDAC11, HDAC3, HDAC4, HDAC6, HDAC7, HDAC9, HDDC2, HDGF, HDGFL2, HDLBP, HEATR5A, HEBP1, HECTD1, HECTD2, HECTD3, HECTD4, HEG1, HELB, HEMK1, HEPACAM, HERC3, HERC4, HERC6,
HES3, HES4, HES5, HES7, HEXA, HEXIM1, HEXIM2, HGD, HGFAC, HGH1, HGS, HHATL, HHEX, HHIPL2, HIBCH, HIF1A, HIF1AN, HIGD2A, HIGD2B, HIKESHI, HINFP, HIP1, HIP1R, HIPK1, HIPK3,
HIRA, HIRIP3, HIVEP3, HJURP, HJV, HK1, HK2, HK3, HLA-C, HLA-DMA, HLF, HM13, HMBOX1, HMBS, HMG20A, HMG20B, HMGA1, HMGA2, HMGB1, HMGB2, HMGCR, HMGXB3, HMGXB4, HMOX1, HNMT,
HNRNPA0, HNRNPA1, HNRNPA2B1, HNRNPA3, HNRNPAB, HNRNPC, HNRNPDL, HNRNPF, HNRNPH1, HNRNPH2, HNRNPH3, HNRNPK, HNRNPL, HNRNPLL, HNRNPM, HNRNPR, HNRNPU, HNRNPUL1, HNRNPUL2, HNRNPUL2-BSCL2, HOGA1, HOMER1, HOMER2, HOMEZ, HOOK3,
HOXA1, HOXA10, HOXA5, HOXA7, HOXB2, HOXB3, HOXB6, HOXB7, HOXB8, HOXC10, HOXC12, HOXC4, HOXC9, HOXD3, HOXD9, HP, HPCAL1, HPN, HPS1, HPS6, HPSE2, HPX, HRCT1, HRH1, HS2ST1,
HS6ST1, HSD11B1L, HSD11B2, HSD17B1, HSD17B12, HSD17B2, HSD17B4, HSD17B6, HSP90AA1, HSP90AB1, HSPA1A, HSPA1B, HSPA4, HSPA8, HSPA9, HSPBP1, HSPD1, HSPE1, HSPE1-MOB4, HSPG2, HSPH1, HTATIP2, HTD2, HTR3D, HTR6,
HTT, HUS1, HUWE1, HYAL3, HYCC2, HYI, HYKK, HYOU1, IAH1, IARS1, IBA57, IBTK, ICA1, ICAM1, ICAM2, ICAM3, ICE2, ID3, IDH1, IDH3B, IDH3G, IDI1, IDNK, IDUA, IER2,
IER3, IFFO2, IFI16, IFI27L1, IFI6, IFITM1, IFITM10, IFNA14, IFNAR2, IFNB1, IFRD1, IFT122, IFT140, IFT38, IFT52, IFT56, IFT74, IFT80, IGDCC4, IGF1R, IGF2BP1, IGFBP3, IGFBP6, IGFL2, IGHJ6,
IGHMBP2, IGHV3-38, IGHV3-48, IGKC, IGKV2D-40, IGLV3-10, IGLV3-21, IGSF8, IK, IKZF2, IKZF3, IKZF4, IL10RA, IL12A, IL12B, IL12RB1, IL12RB2, IL13RA1, IL15, IL15RA, IL16, IL17B, IL17D, IL17RA, IL17RB,
IL17REL, IL1R1, IL1R2, IL1RAP, IL21R, IL23A, IL27RA, IL36G, IL36R, IL40, IL4R, IL6R, IL6ST, IL7, IL9R, ILDR2, ILF2, ILF3, ILK, ILKAP, ILRUN, IMMP1L, IMMT, IMP3, IMP4,
IMPA1, IMPA2, IMPACT, INAFM1, INAFM2, INAVA, ING1, ING2, ING3, ING5, INHBA, INIP, INKA2, INMT, INMT-MINDY4, INO80, INO80B, INO80B-WBP1, INO80D, INO80E, INPP1, INPP4B, INPP5A, INPP5K, INS,
INSIG1, INSL4, INTS10, INTS12, INTS13, INTS2, INTS3, INTS4, INTS5, INTS6, INTS7, INTS8, INTS9, INTU, INVS, IP6K2, IPCEF1, IPO11, IPO13, IPO4, IPO5, IPO8, IPO9, IPPK, IQCE,
IQCK, IQGAP2, IRAG2, IRAK1BP1, IRF2, IRF2BP1, IRF2BP2, IRF3, IRF4, IRF6, IRF9, IRS1, IRS4, ISCA2, ISCU, ISG15, ISG20, ISG20L2, ISM2, ISOC2, ISY1, ISYNA1, ITCH, ITFG1, ITFG2,
ITGA1, ITGA2B, ITGA5, ITGA6, ITGA7, ITGAD, ITGAE, ITGB1BP1, ITGB2, ITGB3BP, ITGB5, ITGB8, ITGBL1, ITIH3, ITK, ITPA, ITPK1, ITPR1, ITPR3, ITPRID2, ITPRIP, ITSN1, IVD, IWS1, IZUMO4,
JADE1, JADE2, JAK1, JAK2, JAK3, JAM3, JARID2, JAZF1, JHY, JKAMP, JMJD1C, JMJD8, JOSD1, JPH4, JPT1, JRK, JRKL, JSRP1, JTB, KALRN, KANK4, KANSL1, KANSL2, KANTR, KARS1,
KAT14, KAT5, KAT6B, KAT7, KAT8, KATNA1, KATNAL1, KATNAL2, KATNB1, KATNIP, KAZALD1, KBTBD2, KBTBD4, KCNA1, KCNAB1, KCNAB2, KCNE3, KCNG1, KCNG2, KCNH2, KCNIP1, KCNIP2, KCNIP3, KCNIP4, KCNJ1,
KCNJ5-AS1, KCNK13, KCNK2, KCNMA1, KCNMB4, KCNN3, KCNN4, KCNQ2, KCNQ5, KCNT2, KCTD10, KCTD11, KCTD17, KCTD19, KCTD2, KCTD3, KCTD5, KCTD7, KDELR2, KDF1, KDM2A, KDM2B, KDM3A, KDM4C, KDM4D,
KDM5A, KDM5B, KDM5C, KDM7A, KDM8, KDR, KEAP1, KGD4, KHDC4, KHDRBS1, KHDRBS3, KHK, KHNYN, KIAA0040, KIAA0319, KIAA0319L, KIAA0586, KIAA0753, KIAA0930, KIAA1143, KIAA1217, KIAA1328, KIAA1755, KICS2, KIDINS220,
KIF11, KIF12, KIF13A, KIF15, KIF16B, KIF18B, KIF1A, KIF1B, KIF20A, KIF20B, KIF21A, KIF22, KIF26B, KIF5B, KIF6, KIFC1, KIFC3, KIR3DL3, KIRREL2, KIT, KLC1, KLC2, KLF5, KLF7, KLHDC2,
KLHDC4, KLHL11, KLHL12, KLHL2, KLHL20, KLHL21, KLHL27, KLHL3, KLHL35, KLHL36, KLHL42, KLHL6, KLK2, KLLN, KMT2A, KMT2B, KMT2D, KMT2E, KMT5B, KNCN, KNL1, KNOP1, KNSTRN, KNTC1, KPNA1,
KPNA5, KPNA6, KPTN, KRABD1, KRABD2, KRABD3, KRABD4, KRABD5, KRCC1, KREMEN1, KRIT1, KRR1, KRT10, KRT18, KRT222, KRT23, KRT4, KRT74, KRT78, KRT8, KRTAP10-10, KRTAP12-1, KRTAP19-3, KRTAP9-3, KRTAP9-8,
KSR1, KSR2, KTN1, KXD1, KYAT1, L3HYPDH, L3MBTL1, L3MBTL3, L3MBTL4, LAD1, LAIR1, LAMA1, LAMA3, LAMA4, LAMB1, LAMB2, LAMB4, LAMC1, LAMP2, LAMTOR1, LAP3, LARGE2, LARP1, LARP1B, LARP4B,
LARP7, LARS1, LARS2, LASP1, LATS1, LBH, LBX2, LCA5, LCAT, LCE1C, LCE2B, LCE3A, LCK, LCN2, LCN6, LCNL1, LCORL, LCP1, LDAF1, LDB2, LDB3, LDHAL6A, LDHB, LDLRAD4, LEKR1,
LEMD1, LEMD2, LEO1, LETM2, LGALS13, LGALS14, LGALS8, LGALS9, LGI1, LGMN, LGR6, LGSN, LHFPL4, LHPP, LHX1, LHX5, LIF, LIFR, LIG1, LIG3, LIG4, LILRA1, LILRA4, LILRB1, LILRB3,
LILRB4, LIMD2, LIME1, LIN52, LIN54, LIN7C, LIN9, LINC03042, LINGO4, LIPC, LITAF, LMAN1L, LMAN2, LMBR1, LMBRD2, LMCD1, LMF2, LMNA, LMNB2, LMTK2, LNPEP, LOC102723971, LONP2, LONRF1, LOX,
LOXL3, LPAR1, LPAR2, LPCAT1, LPCAT3, LPCAT4, LPIN1, LPIN2, LPIN3, LPP, LPXN, LRAT, LRBA, LRCH1, LRCH3, LRFN3, LRIT1, LRMDA, LRP10, LRP11, LRP2, LRP2BP, LRR1, LRRC14, LRRC14B,
LRRC20, LRRC23, LRRC24, LRRC27, LRRC36, LRRC37B, LRRC4, LRRC41, LRRC43, LRRC47, LRRC49, LRRC58, LRRC71, LRRC8A, LRRC8B, LRRC8D, LRRCC1, LRRD1, LRRIQ3, LRRK2, LRSAM1, LSAMP, LSM1, LSM12, LSM14A,
LSM5, LSP1, LSS, LST1, LTA4H, LTAP1, LTB4R, LTBP1, LTBP3, LTBR, LTN1, LTO1, LTV1, LUC7L, LUC7L2, LUC7L3, LUM, LURAP1L, LUZP6, LY6G5B, LY6G6C, LYPD3, LYPD5, LYPLA1, LYPLA2,
LYPLAL1, LYSMD4, LYST, LYVE1, LZIC, LZTS3, M1AP, MACF1, MACO1, MACROH2A1, MACROH2A2, MAD1L1, MAD2L1BP, MADD, MAEA, MAF, MAF1, MAFB, MAFF, MAFG, MAGI2, MAGIX, MAGOHB, MAIP1, MAJIN,
MAL, MALT1, MAML1, MAML3, MAN1A1, MAN1A2, MAN1B1, MAN1C1, MAN2A2, MAN2C1, MANBA, MANF, MAP1A, MAP1LC3B2, MAP2, MAP2K3, MAP2K5, MAP3K11, MAP3K12, MAP3K4, MAP3K7CL, MAP3K9, MAP4K1, MAP4K3, MAP4K4,
MAP6D1, MAPDA, MAPK14, MAPK1IP1L, MAPK3, MAPK6, MAPK7, MAPK8IP1, MAPK8IP3, MAPKAPK2, MAPKAPK3, MAPKAPK5, MAPKBP1, MAPRE2, MARCHF3, MARCHF6, MARCHF7, MARCO, MARF1, MARK1, MARK3, MARS1, MARVELD1, MASP1, MASP2,
MAST1, MAST2, MAT2A, MAT2B, MATCAP1, MATCAP2, MATN1, MATR3, MAU2, MAX, MAZ, MBD2, MBD3, MBD5, MBD6, MBIP, MBLAC2, MBNL1, MBOAT2, MBOAT7, MBP, MBTD1, MBTPS1, MC1R, MCAM,
MCC, MCCC1, MCF2L, MCF2L2, MCFD2, MCIDAS, MCM2, MCM3, MCM3AP, MCM4, MCM5, MCM7, MCM9, MCPH1, MCRIP2, MCTS1, MDC1, MDGA1, MDH2, MDM4, MDN1, ME2, MEAF6, MEAK7, MECOM,
MECP2, MECR, MED1, MED13, MED13L, MED15, MED16, MED18, MED19, MED20, MED21, MED22, MED23, MED24, MED28, MED29, MED7, MED9, MEF2A, MEF2D, MEGF10, MEI1, MEIOC, MEIS1, MEIS2,
MELTF, MEMO1, METAP1D, METAP2, METRNL, METTL1, METTL13, METTL16, METTL17, METTL21A, METTL25, METTL2A, METTL2B, METTL3, METTL6, METTL8, METTL9, MFAP3, MFAP3L, MFHAS1, MFN2, MFSD1, MFSD11, MFSD2A, MFSD6,
MFSD8, MGA, MGAT4A, MGAT4C, MGAT5, MGAT5B, MGLL, MGME1, MGRN1, MIA2, MIA3, MIB1, MIB2, MICAL1, MICAL2, MICAL3, MICALL1, MICOS13, MICU2, MIDN, MIEF1, MIER3, MIGA1, MIGA2, MIIP,
MINDY1, MIOS, MIR9-1HG, MISFA, MISP, MITD1, MKLN1, MKNK2, MKRN1, MKRN2, MKRN3, MKS1, MKX, MLF2, MLH1, MLH3, MLLT10, MLLT6, MLPH, MLST8, MLXIPL, MMACHC, MMADHC, MMD, MMP16,
MMP19, MMP2, MMP23B, MMP24OS, MMRN1, MMS19, MNT, MOB1B, MOB3A, MOB4, MOCS3, MOGAT1, MON1B, MON2, MORC2, MORF4L1, MORF4L2, MORN1, MORN2, MORN4, MOV10, MPC2, MPDU1, MPG, MPHOSPH10,
MPHOSPH6, MPHOSPH9, MPI, MPND, MPP1, MPP3, MPPE1, MPRIP, MPST, MPV17, MPZL1, MPZL2, MR1, MRAP2, MRAS, MREG, MRFAP1L1, MRGBP, MRLN, MRM1, MRM2, MRM3, MRO, MROH7, MRPL1,
MRPL11, MRPL12, MRPL16, MRPL17, MRPL20, MRPL22, MRPL24, MRPL27, MRPL3, MRPL30, MRPL32, MRPL34, MRPL35, MRPL36, MRPL37, MRPL4, MRPL40, MRPL42, MRPL44, MRPL46, MRPL47, MRPL48, MRPL49, MRPL51, MRPL52,
MRPL53, MRPL54, MRPL55, MRPL57, MRPL9, MRPS10, MRPS11, MRPS17, MRPS18B, MRPS22, MRPS23, MRPS25, MRPS27, MRPS28, MRPS30, MRPS33, MRPS34, MRPS35, MRPS5, MRPS7, MRRF, MRTFB, MRTO4, MS4A14, MS4A4E
